# lissencephaly 4

Organism: Caenorhabditis elegans
Source: Alliance of Genome Resources disease annotations
Evidence codes: IEA electronic annotation

A microlissencephaly characterized by lissencephaly, severe brain atrophy, extreme microcephaly, and profound intellectual disability that has material basis in homozygous or compound heterozygous mutation in the NDE1 gene on chromosome 16p13.11.

Associated genes (1):
- nud-2 (Protein nud-2): implicated via orthology, IEA based on NDE1 (Hsa)

Identifier: DOID:0112235
Synonyms: LIS4; lissencephaly 4 with microcephaly
Parent terms: is a autosomal recessive disease; is a microlissencephaly; is a intellectual disability; is a microcephaly
